CDKAL1 (Homo sapiens): relations recorded in curated interaction databases

CDKAL1 interacts with ACBD5 (BioGRID) [PMID 34079125]; ACP3 (BioGRID) [PMID 28675297]; ACVR2B (BioGRID) [PMID 33961781]; ALCAM (BioGRID) [PMID 33961781]; AMHR2 (BioGRID) [PMID 33961781]; ANAPC2 (BioGRID) [PMID 34079125]; AQP3 (BioGRID) [PMID 33961781]; ARF6 (BioGRID) [PMID 34079125]; ASB14 (BioGRID) [PMID 33961781]; ATG2A (IntAct) [PMID 31412244]; ATG9A (BioGRID) [PMID 34369648]; ATP2A1 (BioGRID) [PMID 34079125]; ATXN3 (IntAct) [PMID 32814053]; B3GAT1 (BioGRID) [PMID 34079125]; BCAP31 (BioGRID) [PMID 34079125]; BPIFB1 (IntAct/BioGRID) [PMID 28514442, 33961781]; BRD1 (BioGRID) [PMID 31753913]; BTN2A1 (BioGRID) [PMID 33961781]; BTN3A1 (BioGRID) [PMID 33961781]; C3orf52 (BioGRID) [PMID 33961781]; CA9 (BioGRID) [PMID 28692057]; CANX (IntAct/BioGRID) [PMID 29568061]; CAPZB (BioGRID) [PMID 35271311]; CCDC107 (BioGRID) [PMID 33961781]; CCNF (BioGRID) [PMID 36114006].
CDKAL1 interacts with CDC42 (BioGRID) [PMID 31871319]; CDK2 (BioGRID) [PMID 33961781]; CFTR (IntAct) [PMID 26618866, 36012204]; CIAO1 (IntAct/BioGRID) [PMID 23891004, 28514442, 33961781, 37689310]; CIAO2A (BioGRID) [PMID 33961781]; CIAO2B (IntAct/BioGRID) [PMID 23891004, 28178521, 33961781]; CKAP4 (BioGRID) [PMID 33961781, 34079125]; CLEC4E (BioGRID) [PMID 34709727]; CTBP2 (BioGRID) [PMID 30585266]; CUL3 (BioGRID) [PMID 35563538]; CXADR (BioGRID) [PMID 34079125]; CYP19A1 (BioGRID) [PMID 33961781]; CYP2C9 (BioGRID) [PMID 34079125]; DDRGK1 (BioGRID) [PMID 32807901]; DERL1 (BioGRID) [PMID 34079125]; DHFR2 (BioGRID) [PMID 34079125]; DNAH12 (BioGRID) [PMID 33961781]; DNAJC1 (BioGRID) [PMID 33957083]; DNAJC14 (BioGRID) [PMID 33957083]; DNAJC16 (BioGRID) [PMID 33957083]; DNAJC25 (BioGRID) [PMID 33957083]; DNM1 (IntAct/BioGRID) [PMID 28514442]; DNM2 (BioGRID) [PMID 33961781]; DNM3 (IntAct/BioGRID) [PMID 28514442, 33961781]; DPP4 (BioGRID) [PMID 34709727].
CDKAL1 interacts with EDAR (BioGRID) [PMID 33961781]; EGLN3 (BioGRID) [PMID 26972000]; ELAVL1 (BioGRID) [PMID 19322201]; ELOVL5 (BioGRID) [PMID 34079125]; EMD (BioGRID) [PMID 34079125]; EPHA8 (IntAct/BioGRID) [PMID 35384245]; ERBB2 (IntAct/BioGRID) [PMID 35384245]; ERGIC1 (BioGRID) [PMID 34079125]; ERGIC2 (BioGRID) [PMID 34079125]; ESR2 (BioGRID) [PMID 29509190]; EVA1B (BioGRID) [PMID 33961781]; EVA1C (BioGRID) [PMID 33961781]; EVC2 (IntAct/BioGRID) [PMID 26638075]; FAF2 (BioGRID) [PMID 26389662]; FAM20C (BioGRID) [PMID 32149426]; FFAR1 (BioGRID) [PMID 33961781]; FGFR1 (IntAct/BioGRID) [PMID 35384245]; FIS1 (BioGRID) [PMID 32877691]; FKBP8 (BioGRID) [PMID 32877691]; GJA1 (BioGRID) [PMID 34079125]; GJD3 (BioGRID) [PMID 34079125]; GORASP1 (BioGRID) [PMID 34079125]; GRK6 (IntAct/BioGRID) [PMID 32707033]; GSTK1 (BioGRID) [PMID 33961781]; H4C1 (BioGRID) [PMID 30804502].
CDKAL1 interacts with H4C11 (BioGRID) [PMID 30804502]; H4C12 (BioGRID) [PMID 30804502]; H4C13 (BioGRID) [PMID 30804502]; H4C14 (BioGRID) [PMID 30804502]; H4C15 (BioGRID) [PMID 30804502]; H4C16 (BioGRID) [PMID 30804502]; H4C2 (BioGRID) [PMID 30804502]; H4C3 (BioGRID) [PMID 30804502]; H4C4 (BioGRID) [PMID 30804502]; H4C5 (BioGRID) [PMID 30804502]; H4C6 (BioGRID) [PMID 30804502]; H4C8 (BioGRID) [PMID 30804502]; H4C9 (BioGRID) [PMID 30804502]; HAX1 (BioGRID) [PMID 32877691]; HDLBP (BioGRID) [PMID 33961781]; HLA-C (BioGRID) [PMID 33961781]; HNF4A (BIND) [PMID 14988562]; HRAS (IntAct) [PMID 30194290]; HSCB (IntAct/BioGRID) [PMID 28380382]; HSD17B11 (BioGRID) [PMID 34079125]; HSD3B7 (BioGRID) [PMID 34079125]; IGF1R (IntAct/BioGRID) [PMID 35384245]; INSRR (BioGRID) [PMID 33961781]; ITLN1 (BioGRID) [PMID 33961781]; KCNK3 (IntAct) [PMID 36012204].
CDKAL1 interacts with KRAS (IntAct/BioGRID) [PMID 30194290, 34079125]; LAMP1 (IntAct/BioGRID) [PMID 29568061, 34079125]; LAMP2 (BioGRID) [PMID 34079125]; LAMP3 (BioGRID) [PMID 34079125]; LCK (IntAct/BioGRID) [PMID 25416956]; LETM1 (BioGRID) [PMID 33961781]; LGR4 (BioGRID) [PMID 33961781]; LMAN1 (BioGRID) [PMID 34079125]; LMBR1L (BioGRID) [PMID 31073040]; LMNA (BioGRID) [PMID 22412018, 32344865, 34079125]; LMNB1 (BioGRID) [PMID 34079125]; LNPK (BioGRID) [PMID 34079125]; LRRC59 (BioGRID) [PMID 34079125]; LRRTM1 (BioGRID) [PMID 33961781]; MAPRE1 (BioGRID) [PMID 34079125]; MARCHF4 (BioGRID) [PMID 32614325]; MARCHF8 (BioGRID) [PMID 32614325]; MARCKS (BioGRID) [PMID 34079125]; MFSD4A (BioGRID) [PMID 33961781]; MMS19 (IntAct/BioGRID) [PMID 22678361, 22678362, 28178521, 28514442, 33961781]; MUSK (IntAct/BioGRID) [PMID 35384245]; NAA10 (BioGRID) [PMID 33961781]; NAA50 (BioGRID) [PMID 33961781]; NEK8 (IntAct/BioGRID) [PMID 26638075]; NPC1 (BioGRID) [PMID 33144569].
CDKAL1 interacts with NR2C2 (BioGRID) [PMID 30463901]; NRAS (IntAct/BioGRID) [PMID 30194290]; NTRK3 (IntAct/BioGRID) [PMID 35384245]; NUP155 (BioGRID) [PMID 34079125]; OGT (BioGRID) [PMID 32994395]; OTULINL (BioGRID) [PMID 31056421]; P2RY6 (IntAct/BioGRID) [PMID 30833792]; P2RY8 (BioGRID) [PMID 33961781]; PANX1 (BioGRID) [PMID 34079125]; PCDHB3 (BioGRID) [PMID 33961781]; PIGH (BioGRID) [PMID 33961781]; PLEKHA4 (BioGRID) [PMID 31091453]; PLGRKT (IntAct) [PMID 29568061]; PRKN (BioGRID) [PMID 35509820]; PTPN1 (BioGRID) [PMID 32877691]; PTRH2 (BioGRID) [PMID 29568061, 33961781]; PXMP2 (BioGRID) [PMID 34079125]; RAB11A (BioGRID) [PMID 34079125, 37232246]; RAB25 (BioGRID) [PMID 37232246]; RAB35 (BioGRID) [PMID 34079125]; RAB3B (BioGRID) [PMID 34079125]; RAB4A (BioGRID) [PMID 34079125, 37232246]; RAB5A (BioGRID) [PMID 34079125]; RAB5C (BioGRID) [PMID 34079125]; RAB7A (BioGRID) [PMID 34432599].
CDKAL1 interacts with RAB9A (BioGRID) [PMID 34079125]; RAC2 (BioGRID) [PMID 31871319]; RAC3 (BioGRID) [PMID 31871319]; RAP1B (BioGRID) [PMID 33961781]; REEP5 (BioGRID) [PMID 34079125]; RHBDD1 (BioGRID) [PMID 31177093]; RHBDF2 (BioGRID) [PMID 31177093]; RHOA (BioGRID) [PMID 31871319]; RHOC (BioGRID) [PMID 31871319]; RHOD (BioGRID) [PMID 31871319]; RHOG (BioGRID) [PMID 31871319]; RHOH (BioGRID) [PMID 31871319]; RHOT2 (BioGRID) [PMID 32877691]; RIPK4 (IntAct/BioGRID) [PMID 26972000]; RMDN3 (BioGRID) [PMID 32877691]; RND2 (BioGRID) [PMID 31871319]; RNF139 (BioGRID) [PMID 32614325]; RNF43 (BioGRID) [PMID 34702444]; ROR2 (IntAct/BioGRID) [PMID 35384245]; ROS1 (IntAct/BioGRID) [PMID 35384245]; RPN1 (BioGRID) [PMID 34079125]; RPN2 (BioGRID) [PMID 34079125]; SCAP (BioGRID) [PMID 33961781]; SEC61B (BioGRID) [PMID 34079125]; SEC62 (BioGRID) [PMID 34079125].
CDKAL1 interacts with SEC63 (BioGRID) [PMID 33957083]; SLC25A46 (BioGRID) [PMID 32877691]; SPINT2 (BioGRID) [PMID 33961781]; SSR1 (BioGRID) [PMID 34079125]; ST7 (BioGRID) [PMID 29395067]; STIM1 (BioGRID) [PMID 34079125]; STK25 (BioGRID) [PMID 33961781]; STK32C (IntAct/BioGRID) [PMID 32707033]; STX4 (BioGRID) [PMID 34079125]; STX6 (BioGRID) [PMID 34079125]; STX7 (BioGRID) [PMID 33961781, 34079125]; SUZ12 (BioGRID) [PMID 24457600]; SYNE3 (BioGRID) [PMID 34079125]; SYVN1 (BioGRID) [PMID 31056421]; TCTN2 (IntAct/BioGRID) [PMID 26638075]; TCTN3 (IntAct/BioGRID) [PMID 26638075]; TGOLN2 (BioGRID) [PMID 35696571]; TIPARP (BioGRID) [PMID 35439318]; TMEM106A (BioGRID) [PMID 33961781]; TMEM17 (IntAct/BioGRID) [PMID 26638075]; TMEM216 (IntAct/BioGRID) [PMID 26638075]; TMEM237 (IntAct/BioGRID) [PMID 26638075]; TMEM268 (BioGRID) [PMID 33961781]; TMEM63A (BioGRID) [PMID 33961781]; TMEM9B (BioGRID) [PMID 33961781].
CDKAL1 interacts with TMPO (BioGRID) [PMID 34079125]; TMPRSS11B (BioGRID) [PMID 34709727]; TMPRSS2 (BioGRID) [PMID 34709727]; TMPRSS4 (BioGRID) [PMID 34709727]; TMT1A (BioGRID) [PMID 34079125]; TOP3B (BioGRID) [PMID 29395067, 34709727]; TPTE (BioGRID) [PMID 28675297]; TRIM14 (BioGRID) [PMID 29053956]; TRIM54 (IntAct/BioGRID) [PMID 31391242]; TRIM66 (BioGRID) [PMID 31753913]; TRIM67 (BioGRID) [PMID 36215168]; TTYH3 (IntAct/BioGRID) [PMID 28514442, 33961781]; TYW1B (IntAct/BioGRID) [PMID 28514442]; TYW3 (IntAct/BioGRID) [PMID 28514442, 33961781]; UNC93B1 (IntAct/BioGRID) [PMID 30833792]; UPRT (BioGRID) [PMID 33961781]; USO1 (BioGRID) [PMID 33961781]; WFS1 (IntAct) [PMID 32814053]; ZNRF4 (BioGRID) [PMID 32614325, 33961781]; ZRANB1 (BioGRID) [PMID 35944360].